# pteridine-containing compound metabolic process

Organism: Dictyostelium discoideum
Source: Gene Ontology annotations
Aspect: biological process
Evidence codes: IEA electronic annotation

The chemical reactions and pathways involving any compound containing pteridine (pyrazino(2,3-dipyrimidine)), e.g. pteroic acid, xanthopterin and folic acid.

Genes annotated directly (3):
- fol1 (dihydro-6-hydroxymethylpterin pyrophosphokinase): involved in, IEA
- mtr (5-methyltetrahydrofolate:L-homocysteine S-methyltransferase): involved in, IEA
- qdpr (dihydropteridine reductase): involved in, IEA

Further genes annotated to more specific terms (17):
- DDB_G0278993 (hypothetical protein)
- DDB_G0279137 (methylenetetrahydrofolate reductase)
- DDB_G0280291 (methenyl tetrahydrofolate cyclohydrolase / NADP-dependent methylene H4F dehydrogenase)
- DDB_G0280767 (hypothetical protein)
- DDB_G0283121 (methenyl tetrahydrofolate cyclohydrolase / NADP-dependent methylene H4F dehydrogenase)
- DDB_G0286755 (dihydrofolate reductase)
- folC (folylpolyglutamate synthase)
- fthS (formate-dihydrofolate ligase)
- gchA (GTP cyclohydrolase I)
- gghA (gamma-glutamyl hydrolase)
- gghB (gamma-glutamyl hydrolase)
- pcbd (pterin-4-alpha-carbinolamine dehydratase)
- ptsA (6-pyruvoyltetrahydropterin synthase)
- shmt1 (serine hydroxymethyltransferase)
- shmt2 (serine hydroxymethyltransferase)
- sr (sepiapterin reductase)
- thfA (methylenetetrahydrofolate dehydrogenase (NAD+))

Identifier: GO:0042558
Synonyms: pteridine and derivative metabolic process; pteridine and derivative metabolism; pteridine-containing compound metabolism
Parent terms: is a metabolic process
Child terms with annotated genes: folic acid-containing compound metabolic process (16); pteridine-containing compound biosynthetic process (16); pteridine-containing compound catabolic process (1); tetrahydrobiopterin metabolic process (7)
